Transcription factor: BZIP60 (AT1G42990)
Species: Arabidopsis thaliana
Database: AGRIS AtRegNet

Unconfirmed direct targets, activated (6):
- B73 (molybdopterin biosynthesis CNX1 protein / molybdenum cofactor biosynthesis enzyme CNX1 (CNX1))
- BIP1 (heat shock protein 70 (Hsp 70) family protein)
- BIP2 (Heat shock protein 70 (Hsp 70) family protein)
- BIP3 (Heat shock protein 70 (Hsp 70) family protein)
- BZIP60 (basic region/leucine zipper motif 60)
- CNX2 (cofactor of nitrate reductase and xanthine dehydrogenase 2)
